Familial thoracic aortic aneurysm and aortic dissection
Homo sapiens, DisGeNET, all sources

UMLS: C4707243
Class: Disease or Syndrome

Score 0.3 or more (53):
LOX, TGFB3, ACTA2, COL3A1, FBN1, FOXE3, SMAD3, MAT2A, MYH11, MYLK, NOTCH1, PRKG1, TGFB2, TGFBR1, TGFBR2, MFAP5, SLC2A10, BGN, ELN, FBN2, FLNA, SMAD2, SMAD4, HCN4, EFEMP2,
COL1A1, COL5A1, COL5A2, ACVRL1, JAG1, CBS, COL1A2, COL4A1, COL4A5, COL9A1, COL9A2, COL11A1, VCAN, DBP, ENG, SMAD6, PKD1, PKD2, PLOD1, SKI, PLOD3, MED12, EMILIN1, B3GAT3, UPF3B,
COL18A1, ADAMTS10, GATA5

Score 0.1 to 0.3 (6):
- NDE1 (nudE neurodevelopment protein 1)
- STAMBPL1 (STAM binding protein like 1)
- IFT43 (intraflagellar transport 43)
- SRFBP1 (serum response factor binding protein 1)
- ACTA2-AS1 (ACTA2 antisense RNA 1)
- MYLK-AS1 (MYLK antisense RNA 1)
